Organism: Homo sapiens
Source: Enrichr library DisGeNET
Set type: genes associated with a disease
Resource: https://www.disgenet.org

Genes (154):
SF3B1, SLCO6A1, IL6, GATA3, FCGR3A, TRB, THBD, FANCD2, GEM, ETV6, IL4, GSTT1, PTPN22, HLA-DRB1, IL15, TFRC, HLA-A, RUVBL1, SNCA, AR, CD19, FCGR3B, CD48, GYPA, PDCD1,
FOXP3, NFKB1, IL10, CYP2B6, TAL1, PALB2, IL23A, RMRP, TCF7, NRAS, GSTP1, CXCR4, PRSS27, PMS1, NOP10, TP53, TERC, LAMC2, TNFSF10, CD34, KIR2DS1, GSTM1, ECI2, NOS2, KIT,
MSN, MPL, HAVCR2, HNF1A, STAT3, GPI, KIR3DL1, SERPINC1, TGFB1, CYP2D6, KLRK1, RUNX1, IL27RA, MECOM, NLRP2, HOXA11, PRF1, IDH2, CD247, SCLY, TNFRSF8, CD55, RPL17, GSTK1, IL21,
STAT4, PIGA, PAFAH1B1, NBN, HBFQTL4, HPGDS, CXCL5, CD59, KLRC4-KLRK1, TBX21, CDR3, SEMA6A, RBM45, DKC1, CD3G, KIR3DL2, RARS1, IL1B, FANCG, IL27, CYP2E1, HOXB4, CA1, SBDS, TERT,
LGALS9, FANCA, MDM4, EZH2, BCL2, FAS, TPP1, NHP2, CXCL8, CYP3A4, CSF3, CTLA4, THPO, ITGB3, YWHAE, CYP1A1, NFATC2, TNF, EGF, CBLIF, CCL5, CD40LG, SRP72, RTEL1, FASLG,
CEACAM8, KTN1, TET2, HLA-DQA1, KRT7, HLA-B, IL18, CCR7, TERF1, ACD, IL17D, IFNG, GATA2, RIMS2, IGH, NQO1, UROD, HFE, HLA-DQB1, RPS19, ITGA2B, TINF2, MYDGF, SPATA2, SH2D1A,
CSF2, B2M, IDH1, CBLB

Set: Aplastic Anemia
